# Waardenburg syndrome type 4A

Organism: Mus musculus
Source: Rat Genome Database disease ontology annotations
Evidence codes: IAGP association of genotype and phenotype; ISO sequence orthology

A Waardenburg syndrome characterized by pigmentary abnormalities of the hair, skin, and eyes, congenital sensorineural hearing loss, and Hirschsprung disease that has material basis in heterozygous or homozygous mutation in the EDNRB gene on chromosome 13q22.

Genes annotated directly (1):
- Ednrb (endothelin receptor type B): IAGP from MouseDO; ISO from OMIM; ISO from ClinVar PMID:10458491

Identifier: DOID:0110953
Synonyms: Waardenburg syndrome type IVA; WAARDENBURG SYNDROME WITH HIRSCHSPRUNG DISEASE, TYPE 4A; WS4A
Parent terms: is a Waardenburg Syndrome Type 4
